Phenotype: Elevated circulating NT-proBNP concentration
Species: Homo sapiens
Database: Human Phenotype Ontology gene annotations
Description: The concentration of NT-proBNP (= N-terminal pro-B-type natriuretic peptide, = N-terminal prohormone of brain natriuretic peptide) in the blood circulation is above the upper limit of normal.
Identifier: HP:0031185
Synonyms: Increased NT-proBNP level
Parent terms: is a Abnormal circulating B-type natriuretic peptide concentration

Genes with this phenotype in their diseases (8):
- CAPNS1 (calpain small subunit 1): primary pulmonary hypertension 6 (OMIM:620777, 2/3)
- GAA (alpha glucosidase): glycogen storage disease II (OMIM:232300, 1/1)
- HADHB (hydroxyacyl-CoA dehydrogenase trifunctional multienzyme complex subunit beta): mitochondrial trifunctional protein deficiency 2 (OMIM:620300, 1/1)
- LMNA (lamin A/C): familial partial lipodystrophy, Dunnigan type (OMIM:151660, 3/5)
- MYZAP (myocardial zonula adherens protein): cardiomyopathy, dilated, 2K (OMIM:620894, 2/2)
- NRAP (nebulin related anchoring protein): dilated cardiomopathy 2N (OMIM:621595, 1/1)
- PSMB9 (proteasome 20S subunit beta 9): proteasome-associated autoinflammatory syndrome 6 (OMIM:620796, 1/2)
- TTR (transthyretin): ATTRV122I amyloidosis (ORPHA:85451, very frequent)
